Fetal Development-L2-Intestine-Lymphatic Endothelial Cells
Homo sapiens, Enrichr library Azimuth 2023

Set type: marker genes of a cell type
Resource: https://azimuth.hubmapconsortium.org/

Genes (9):
- NRG1 (neuregulin 1)
- TSPEAR (thrombospondin type laminin G domain and EAR repeats)
- CTC-458G6.2
- P4HA3 (prolyl 4-hydroxylase subunit alpha 3)
- GPSM2 (G protein signaling modulator 2)
- RP11-451M19.3
- CACNA1C (calcium voltage-gated channel subunit alpha1 C)
- USP20 (ubiquitin specific peptidase 20)
- ITPR2 (inositol 1,4,5-trisphosphate receptor type 2)
